Organism: Danio rerio
Source: Gene Ontology annotations
Aspect: biological process
Evidence codes: IBA biological aspect of ancestor

Genes annotated directly (3):
- chrna1 (cholinergic receptor nicotinic alpha 1 subunit): involved in, IBA
- chrna2b (cholinergic receptor nicotinic alpha 2b subunit): involved in, IBA
- chrna4a: involved in, IBA

Further genes annotated to more specific terms (1):
fxr1

GO term: presynaptic modulation of chemical synaptic transmission
Any process, acting in the presynapse that results in modulation of chemical synaptic transmission.
Identifier: GO:0099171
Parent terms: is a modulation of chemical synaptic transmission
Child terms with annotated genes: regulation of translation at presynapse, modulating synaptic transmission (1)
